# spinal cord anterior/posterior patterning

Organism: Rattus norvegicus
Source: Gene Ontology annotations
Aspect: biological process
Evidence codes: ISO sequence orthology

The process that regulates the coordinated growth and differentiation that establishes the non-random anterior-posterior spatial arrangement of the spinal cord.

Genes annotated directly (1):
- Gdf11 (growth differentiation factor 11): acts upstream of or within, ISO

Identifier: GO:0021512
Synonyms: spinal cord anterior-posterior patterning
Parent terms: is a anterior/posterior pattern specification; part of spinal cord patterning
